Organism: Homo sapiens
Source: Harmonizome dataset GeneRIF Biological Term Annotations
Set type: biological term
Association: gene-biological term associations from literature-supported statements describing functions of genes
Measurement: association by literature curation

Genes (299):
BIRC3, MIR99B, LGALS1, KCNN4, IL6ST, FOSB, CCN2, ARL6IP1, MAPK1, SYNPO, SCG2, ITGA6, CSF1, GH1, PGF, NGF, PEX2, TNFRSF11B, CTSD, F13A1, EFNB2, LRP1, PLAU, FBN2, TNFRSF8,
BDNF, LTF, FGF2, SIRT1, ARHGAP29, RUNX2, GNAI3, JUN, ARNT, TGFB1, CDH2, AMELX, TGFBR1, ESR2, EGFR, CTNNB1, IL33, GHRL, IL22, IL6R, TGFB3, ZBED6, MAPK14, VDR, PTEN,
CREBBP, SERPINH1, RSPO1, MTOR, HSPG2, HRAS, NTRK1, TNFAIP6, CCL2, MIR99A, STAT3, ACE, F2R, LAMA3, PCMT1, ITGA3, SDC1, DEFA5, NCK2, TIMP3, HFE, MMP14, MATN2, FGFR3, MIR100,
HBA1, RAC1, TP63, TMSB4X, NTS, GDF5, CAMP, PTK2, AQP1, VSX1, ROCK2, NLRP3, GJA1, MKI67, FGF23, TFF2, TLR4, CHUK, IGFBP5, GNAI2, APCS, ADAM17, OXT, TIAM1, COL6A1,
PRKCE, ARFGEF1, BGN, MME, JUNB, CDC42, TERT, ITGB1, AGER, GNAI1, ELAVL1, CFLAR, CCN3, IL1B, TNFSF11, HMOX2, MECP2, NREP, PRG4, SP3, TIMP2, SLPI, TCF7L2, CTSB, PPP3CA,
PPARD, TNF, ODAM, THBS1, GRN, ANGPTL4, SERPINE1, INS, COL1A1, IFNA2, FGFR4, PDGFB, NOTCH1, AQP3, PRKCB, FGF7, TNXB, TLR2, JUND, TIMP1, MYC, CTCF, KDR, IL6, MIR27B,
SCARB1, PTH, TNFSF10, ANGPTL6, RHOC, ADAM15, BMP2, MAPK3, VEGFB, RLN2, LUM, HSP90AA1, CTSF, VANGL1, AHSG, ENG, NOG, IL19, AVP, GJB6, SMAD6, SRSF6, CEACAM1, SDC4, ID1,
FLI1, ALOX5, TFF1, IFNG, AZU1, CTF1, MIR21, MFGE8, MAPK8, LYPD3, BMP7, EPAS1, HMGB1, NCK1, PAK1, FN1, GATA4, ACTA2, FLII, IL1A, ADORA2A, ATP2B4, BMP4, MMP1, LAMA5,
EDN1, RXFP1, UCHL1, NCOA3, IFNL2, PTGER2, ADIPOQ, EGR1, SOST, PPARG, NOS2, COL3A1, ROCK1, RGS5, BMP1, PROM1, HOXD3, CASP8, CDC42SE2, PTGS1, TGM2, INHBA, ALCAM, NPY, FGFR1,
DPT, CHRD, FOS, CALR, DMKN, FBRS, IGF2, SERPINB3, MUC17, CDKN2A, PTGS2, VTN, COL7A1, FAT1, AKT1, TLR3, HMOX1, NGFR, EGF, IL17A, MAPK9, LARP6, WNT7A, VEGFA, PDPN,
SP1, ZFP36L1, AKT2, MIF, IL10, MIR483, HGF, MYO9B, IGF1, F2RL1, HSPA4, ADAM12, POSTN, CCN1, PDGFA, KANK1, PARP1, DPP4, BSG, EPO, TNFRSF11A, CLEC7A, IFNB1, MAP2K4, HBEGF,
NFKB1, VEGFC, PAPPA, MMP10, TFF3, ITGB6, GJB2, MMP12, SHH, PTK2B, MMP9, DEFB103B, CSF2, FGFR2, EPB41L4B, NOTCH3, CADM1, ANGPT2, KAT5, HIF1A, ITGB4, CYP2C19, MMP2, MAPK8IP3

Set: healing
